Organism: Homo sapiens
Source: miEAA, miRPathDB GO Biological process mature

microRNAs (11):
- hsa-miR-155-5p
- hsa-miR-128-3p
- hsa-miR-3690
- hsa-miR-92a-3p
- hsa-miR-3692-3p
- hsa-miR-378a-3p
- hsa-miR-326
- hsa-miR-422a
- hsa-miR-149-5p
- hsa-miR-33a-5p
- hsa-miR-335-5p

microRNA set: regulation of cholesterol biosynthetic process
